Organism: Bos taurus
Source: Gene Ontology annotations
Aspect: molecular function
Evidence codes: IEA electronic annotation

Genes annotated directly (1):
- FN3K (fructosamine 3 kinase): enables, IEA

GO term: protein-fructosamine 3-kinase activity
Catalysis of the reaction: ATP + a [protein]-N6-D-fructosyl-L-lysine = ADP + H+ + a [protein]-N6-(3-O-phospho-D-fructosyl)-L-lysine.
Identifier: GO:0102194
Parent terms: is a kinase activity; is a catalytic activity, acting on a protein
